Organism: Homo sapiens
Source: Harmonizome dataset GO Biological Process Annotations 2015
Set type: biological process

Genes (136):
GNAL, NOS2, NOS1, MTNR1A, CRHR1, GIPR, ADRB3, GABBR2, CALCA, DRD5, GRM7, P2RY11, ADORA2A, CHRM5, UCN, ADRA2A, MC5R, HRH4, GNG7, CHRM3, ADORA3, GPR65, MC2R, CRH, NPR1,
GPR161, PTK2B, NOS3, AKAP6, DRD2, GPR52, DRD3, NTRK2, CHRM2, ADCYAP1, GNAI3, GRM8, RCVRN, RAMP1, EDN1, CHRM4, GHRH, VIP, FLCN, ADCYAP1R1, GLP1R, PPARGC1A, TAAR2, ADCY7, MRAP,
ADRB1, LHCGR, NPFFR2, VIPR2, HRH3, TAAR5, GUCY1A2, NPY2R, GSK3A, GUCA2B, TIMP2, NTRK1, OPRM1, RUNDC3A, CHRM1, CAP2, FSHR, PRKCA, AVP, HTR4, GUCA1B, GALR2, PTHLH, PTGIR, GUCA2A,
EDNRB, TSHR, CALCRL, GABBR1, GALR1, GPER1, INSL3, GRM2, ADM, ADORA2B, CALCR, OXER1, GPR21, OSTN, GUCA1C, GNAI2, DRD1, GPR87, MC1R, MRAP2, APOE, NHERF4, AVPR2, NPR3, MC3R,
GUCY1A1, LTB4R2, AKAP5, GALR3, PINK1, GRM3, TAAR1, DRD4, GCG, PTH, CAP1, NF1, RLN2, GUCA1A, EDNRA, ACR, HTR1B, HRH1, PID1, TAAR8, PALM, AKAP12, RAF1, GHRHR, TAAR6,
HRH2, MC4R, ABCA1, RXFP2, PDE2A, RAMP2, APLP1, P2RY13, ADRB2, CCR2, NPPC

Set: regulation of purine nucleotide biosynthetic process
Any process that modulates the frequency, rate or extent of purine nucleotide biosynthetic processes. (Gene Ontology, GO_1900371)
Link: http://amigo.geneontology.org/amigo/term/GO:1900371
